GO0070851 growth factor receptor binding
Mus musculus, miEAA, miRWalk GO mature

microRNAs (7):
mmu-miR-20a-5p, mmu-miR-135a-5p, mmu-miR-15a-5p, mmu-miR-16-5p, mmu-miR-17-5p, mmu-miR-7b-5p, mmu-miR-541-5p
